Atirmociclib
Homo sapiens, Probes & Drugs

Targets (4):
- CCND3 (cyclin D3): biochemical pActivity 7.86
- CCND1 (cyclin D1): biochemical pActivity 9.22
- CDK6 (cyclin dependent kinase 6): biochemical pActivity 7.86
- CDK4 (cyclin dependent kinase 4): inhibitor; biochemical pActivity 9.22; cellular pActivity 7.38
